# PD182542

Organism: Homo sapiens
Source: Probes & Drugs

Targets (6):
- ALDH1A1 (aldehyde dehydrogenase 1 family member A1): biochemical pActivity 4.4
- FBXO3 (F-box protein 3): biochemical pActivity 4.75
- LMNA (lamin A/C): biochemical pActivity 4.95
- POLB (DNA polymerase beta): biochemical pActivity 7.0
- PPO2: biochemical pActivity 5.31
- RORC (RAR related orphan receptor C): biochemical pActivity 4.7
